Gene list: EPI-2269-1 (USO1)
Species: Homo sapiens
Database: Harmonizome dataset NURSA Protein Complexes
Set type: protein complex
Association: protein-protein complex associations by identification of protein in complex recovered using IP-MS
Measurement: protein complex by immuno-precipitation followed by mass spectrometry

Genes (130):
DDX5, PCBP1, PTBP1, EEF1G, MYH9, ACTB, COX5A, RPLP0, LDHA, CCT2, EWSR1, HSPA5, RBBP7, TXN, UBAP2L, RPL35, MAD1L1, RAB14, HSPA1L, PCMTD1, PCBP2, TUBA3E, H2AC12, PHGDH, PPIB,
MYL12B, H1-6, NIBAN2, SUB1, ACTL6A, DCD, CLTC, CCT8, ARF5, ANXA2, KHSRP, TRIP13, SRSF7, H2BC13, HNRNPA2B1, HSPA8, GTF2I, ATP5F1B, DDX39A, CSTA, RAB5C, EZR, DSP, PARP1, GAPDH,
TKT, RPL22, EEF1A1, RBBP4, TPI1, RPL11, EEF1A2, LYZ, SRP9, RUVBL2, FLNA, YWHAG, UBQLN4, MAD2L1, ATP5F1A, RBM39, DSG1, XRCC6, HSPA1A, HSP90AB1, TUBB6, USO1, RPS16, JUP, RPS19,
DDB1, HDAC1, TARDBP, SFPQ, ACTG2, HSPA1B, TUBA1C, S100A7, PHB2, ENO1, TUBB2A, PHB1, H4C1, FUS, TRMT112, ANLN, HCFC1, TUBB4B, RPS3, ELOC, HSPA6, HSP90AA1, PRDX1, RPL18, COPZ1,
ALPI, HRNR, HSPA2, RAVER1, MAP6, HP, HNRNPU, CRBN, FEN1, TUBB, EIF4A1, HSPB1, CCT3, SMARCA5, TUBB7P, VIM, NDRG1, TMEM109, RPS14, LMNA, RPL7, SMARCC2, HNRNPK, YWHAE, NFIC,
ACTG1, NUMA1, FGB, FHL3, VDAC1
